kidney epithelium development
Homo sapiens, Harmonizome dataset GO Biological Process Annotations 2015

The process whose specific outcome is the progression of an epithelium in the kidney over time, from its formation to the mature structure. An epithelium is a tissue that covers the internal or external surfaces of an anatomical structure. (Gene Ontology, GO_0072073)

Link: http://amigo.geneontology.org/amigo/term/GO:0072073
Set type: biological process

Genes (62):
- ACAT1 (acetyl-CoA acetyltransferase 1)
- AQP1 (aquaporin 1 (Colton blood group))
- AQP11 (aquaporin 11)
- ARG2 (arginase 2)
- BDNF (brain derived neurotrophic factor)
- BMP4 (bone morphogenetic protein 4)
- BMP7 (bone morphogenetic protein 7)
- BMPER (BMP binding endothelial regulator)
- CALB1 (calbindin 1)
- CAT (catalase)
- CD34 (CD34 molecule)
- CER1 (cerberus 1, DAN family BMP antagonist)
- CRLF1 (cytokine receptor like factor 1)
- DLL1 (delta like canonical Notch ligand 1)
- EPCAM (epithelial cell adhesion molecule)
- FGF1 (fibroblast growth factor 1)
- FGFR1 (fibroblast growth factor receptor 1)
- FGFR2 (fibroblast growth factor receptor 2)
- FOXC1 (forkhead box C1)
- FOXC2 (forkhead box C2)
- GDF11 (growth differentiation factor 11)
- HEYL (hes related family bHLH transcription factor with YRPW motif like)
- HNF1B (HNF1 homeobox B)
- JAG1 (jagged canonical Notch ligand 1)
- LHX1 (LIM homeobox 1)
- NOTCH1 (notch receptor 1)
- NPNT (nephronectin)
- OSR1 (odd-skipped related transcription factor 1)
- PAX2 (paired box 2)
- PAX8 (paired box 8)
- PDGFB (platelet derived growth factor subunit B)
- PECAM1 (platelet and endothelial cell adhesion molecule 1)
- PKD1 (polycystin 1, transient receptor potential channel interacting)
- PKD2 (polycystin 2, transient receptor potential cation channel)
- POU3F3 (POU class 3 homeobox 3)
- RARA (retinoic acid receptor alpha)
- RARB (retinoic acid receptor beta)
- RET (ret proto-oncogene)
- ROBO2 (roundabout guidance receptor 2)
- SALL1 (spalt like transcription factor 1)
- SDC1 (syndecan 1)
- SDC4 (syndecan 4)
- SFRP1 (secreted frizzled related protein 1)
- SIM1 (SIM bHLH transcription factor 1)
- SIX1 (SIX homeobox 1)
- SLIT2 (slit guidance ligand 2)
- SMAD1 (SMAD family member 1)
- SMAD2 (SMAD family member 2)
- SMAD3 (SMAD family member 3)
- SMAD5 (SMAD family member 5)
- SMAD6 (SMAD family member 6)
- SMAD7 (SMAD family member 7)
- SMAD9 (SMAD family member 9)
- SPRY1 (sprouty RTK signaling antagonist 1)
- TCF21 (transcription factor 21)
- TFAP2B (transcription factor AP-2 beta)
- TGFB1 (transforming growth factor beta 1)
- TSHZ3 (teashirt zinc finger homeobox 3)
- UMOD (uromodulin)
- WNT11 (Wnt family member 11)
- WNT7B (Wnt family member 7B)
- WT1 (WT1 transcription factor)
